# Activation of PPARGC1A (PGC-1alpha) by phosphorylation

Organism: Homo sapiens
Source: Harmonizome dataset Reactome Pathways 2024
Set type: pathway
Association: protein-pathway associations from curated pathways
Measurement: association by literature curation

Genes (10):
MAPK11, MAPK12, MAPK14, PPARGC1A, PRKAA2, PRKAB1, PRKAB2, PRKAG1, PRKAG2, PRKAG3

Link: https://reactome.org/PathwayBrowser/#/R-HSA-2151209
